Organism: Drosophila melanogaster
Source: Gene Ontology annotations
Aspect: molecular function
Evidence codes: IBA biological aspect of ancestor; IEA electronic annotation; ISS sequence or structural similarity

Genes annotated directly (1):
- hgo: enables, IEA; ISS; IBA

GO term: homogentisate 1,2-dioxygenase activity
Catalysis of the reaction: homogentisate + O2 = 4-maleylacetoacetate + H+.
Identifier: GO:0004411
Parent terms: is a oxidoreductase activity, acting on single donors with incorporation of molecular oxygen, incorporation of two atoms of oxygen
